Organism: Homo sapiens
Source: GTRD 20.06 (part 1 of 2)
Method: at least one ChIP-seq meta-cluster of the factor in the promoter, -1000 to +100 bp from the transcription start site

Bound genes (3658):
MAP3K1, R3HDM2-DT, ENSG00000272645, VPS41, EMC3, SYNCRIP, ATP6V1E2, UGGT2, SIN3A, GNPDA1, DRC8, C16orf95, ENSG00000244573, ENSG00000276784, RCC1, RAB3GAP2, XBP1, CCDC90B, FOXK2, FLRT3, ZNF146, ENSG00000163156, DHX15, AL109811.4, PRORP,
UBE2Z, AC024575.1, GABARAPL1, BRD8, RBBP7, ENSG00000225173, ENSG00000250264, TZMP1, MIR378H, MST1, PSMA4, LOC105370103, ZNF487, ENSG00000273596, ZNF678, ENSG00000259753, ENSG00000253712, MYO1E, NBN, PLXNB1, SHC1, BYSL, AASDH, PCBD2, SMPD2,
ATP2B4, RNF6, GAPLINC, TERC, LOC124900187, PPP4R3B, ENSG00000243027, ABCC11, VPS28, NDFIP1, MAN2C1, ENSG00000230521, LINC02541, ENSG00000119812, AC115618.1, MIIP, ENSG00000279792, ENSG00000225063, ATP5F1B, OGT, SNORD26, ENSG00000261427, SF3B3, ZNF181, COG8,
IGF1, FERMT2, EIF1, CCAR1, PAIP1, PLCE1-AS2, DND1, H2AC25, TICAM1, MANCR, PUM3, DNHD1, AC105137.2, RNU7-113P, SMDT1, EMC6, RUSC2, LOC124901527, YOD1, RNU6-759P, SBNO2, SNORA52, FIS1, ENSG00000258648, HM13,
COPS8-DT, GALE, HNRNPUL1, FECH, LTAP1, STX5-DT, AP2A1, ERI2, MYSM1, HEATR1, PCNP, HOXC9, KIAA0586, RPP14, AC012557.1, AC027290.1, H3C1, POLB, METTL5, AKAP2, PPP2R5A, TBC1D28, CLHC1, TMEM167B-DT, ENSG00000181222,
PSMD7-DT, CALU, ENSG00000199975, ENSG00000235924, ENSG00000268400, PPP1R3B, PPP4C, MGST1, ENSG00000116957, TBC1D17, PPP1R37, AL359878.1, ATG14, RND2, ITGA10, FLVCR1-DT, NSMAF, ENSG00000236617, AC008429.3, UGDH, ANKRD50, NAA50, RPS11, FOXP1, SECISBP2,
SNORD27, AL590560.2, TBP, PHF24, APOOL, TRIM15, LRRC28, RIN2, UBALD1, PDHX, RPL34-DT, TGIF1, TRAP1, LCA5, DCLRE1A, TSLIG3C, FRG1HP, ANKZF1, EXOC5, SLC38A1, ZNF701, JUP, ENSG00000234350, BCAR1, TNKS,
Z93241.1, HMGB1, LINC01531, PTPRK, LINC00941, MANF, TMEM18, PIGY, KAT6A, ATG9A, AP2B1, NFYC, HSCB, DNASE1L3, RFC1, MYL5, GLMN, GIN1, SRP68, ZNF740, TTC14-DT, MIR548A3, LINC00635, AC108142.1, C6orf120,
FKBP15, AC100861.2, STRN4, ZNF133, AAMDC, SNHG16, GGCT, SLC12A2-DT, LARP4B-DT, AC020915.1, ANKRD11, LSM4, RSAD1, ENSG00000255513, ENSG00000262831, PARK7, ENSG00000233613, ARL9, AC099811.4, SBF2-AS1, AL117332.1, ADTRP, AC233309.1, TMEM259, PDIA3,
IFIT3, ZBTB43, ZNF687-AS1, GSE1, QSER1, LINC01960, USPL1, HSD11B1-AS1, FLG-AS1, MECR, TXNDC12, ENSG00000186369, ENSG00000224323, TSACC, ZNF814, DDX42, SLC35B2, AMN1, ENSG00000275515, CTNNB1, ZNF398, ZFAT, PTPN23, AC034102.3, ACYP1,
RN7SL478P, DNAJC7, PPP1R13L, L34079.2, QPCTL, CCT8, ARRDC3, AC026347.1, SIAH2, TEX14, WDR6, MRRF, APBB3, ARL14EPL, GLUL, NXF1, KLHL12, MAPK1IP1L, POFUT4, RBM8A, KDM4A, HDGF, UTRN, AL157392.3, PDCD5,
TUG1, MESD, MTMR10, MIR3130-1, DSE, ACLY, PRKN, EPM2A-DT, ZBTB4, ZKSCAN8, FBXO21, ENSG00000278939, ENSG00000242531, AL137802.2, AC008572.1, HSP90AA1, CUTALP, OR51P1P, H3-3B, ZNF580, HNRNPH2, RNVU1-34, HK2-DT, SGMS2, CYCS,
FBXL9P, ENO1-AS1, ENSG00000263884, AMIGO2, PTEN, TIGD1, OTUD5, AAAS, HNRNPH1, WDR89, ELOB, DRC10, TSPYL1, UBQLN1-AS1, ALG2, TAX1BP1-AS1, PTPN23-DT, HSPA4, ERH, ENSG00000214289, PIP4P2, ENSG00000280537, ENSG00000248911, AC074212.1, SSR1,
AP000722.1, LRATD1, NR4A1, REPIN1, HNRNPD, SNORD19B, LINC01176, SLC35E1, DTD1, MAPKAPK5, NIFK-AS1, TAF2, SLC1A3, SCARB2, BRCA2, TFCP2, ENSG00000232480, AC005972.1, ARID1B, TAF11, NSL1, RN7SL521P, POLD1, HK2, HNRNPC,
TMEM245, MUCL1, AC112211.1, SGK1, PPP1CA, ENSG00000248375, GGA2, NEK2, ZNF350, RBM27, PITPNC1, ZNF271P, ADK, SLC2A9, CCDC30, EMG1, INTS15, EIF2S1, TXNL4B, NR2C2AP, ASS1, ACSL1, LINC00339, IFITM10, LINC03143,
IER5L, ST3GAL1, CREBL2, ZNF143-AS1, RPRD1B, IL1B, GDI2, XRCC4, KLC2, MIR3122, NUDCD2, PLAC1, ZNF385D-AS2, AC008406.2, CDK12, WDR76, CDIPTOSP, MFSD12, KC6, SLC9C2, TMTC1, MTATP6P30, DLD, EIF4ENIF1, DMXL1,
ENSG00000215067, DCTN5, ENSG00000223774, ENSG00000254678, AL034428.1, ENSG00000197794, FAM114A2, SEC22C, RNA5SP20, SKA2, CLSTN3, C1QL3, AC130343.2, RGMB, NCBP3, NOL11, GSAP, NUMA1, ENSG00000224260, AL451085.1, ENSG00000262879, RNF130, CTSO, RN7SL636P, RUSF1,
TJP2, MIR6832, KIAA0319L, PNP, RECQL4, AC020719.1, BRK1, ZZZ3, UBR4, ENSG00000256861, S100PBP, GMFB, AKT1S1, APPL2, DEPDC4, ZNF18, C16orf46, SNORA3B, HNRNPF, SCRN3, RIPOR3, ZNF598, SAC3D1, NUP54, KCNAB1,
ODF2L, AGPS, LOC124901582, UTP25, ATF6, TNXB, ENSG00000224467, WBP2, EXOC3, AC211476.2, ENSG00000249669, NDUFA13, ACTN3, MRPS18C, RPL11, AC073283.2, ENSG00000212163, PLXDC1, ENSG00000270316, MIR4514, UCHL5, ANKS3, AC103796.1, SNHG11, EHMT1,
AC067930.1, PCBP1, AL135818.2, CNOT6L, EFHB, VMP1, CAMSAP2, AL646090.1, ZBTB37, KRT18P59, ACOX1, DHX9, ENSG00000269533, PPP4R1, DAZAP1, RAB11A, C10orf143, ENSG00000277188, PPP1R3E, BCL11A, DELE1, ENSG00000280331, CYB561, SULT6B1, MRPL24,
RPRD1A, TSPAN19, USP42, SNX5, RRP15, LOC124904642, HSD17B12, LOC124900306, JMJD1C, CDH13, RBM5, FASTKD5, PDK4, ABCA11P, CBLL1, LMBR1, AC096708.3, LINC01392, POLR1G, NFE2L2, RAP2A, CPVL, EIPR1, PUF60, ABHD13,
ICAM1, VIRMA-DT, ENSG00000231170, CSNK1G3, HELQ, NAGK, NOP58, CBLL1-AS1, AMN1-AS1, SLC17A5, BMP1, SNHG3, B9D2, GTF2B, NPPA-AS1, ENSG00000230337, RPL28, AC044839.3, SNORA70D, MIR3945, SEC22A, ENSG00000254732, CCNG1, KLHL21, ANXA1,
WWOX, ENSG00000218283, FAM177B, LOC105371129, MAP3K7, RNF150, VAMP1, ENSG00000283411, NAPEPLD, PPRC1, HCFC1R1, FAIM, TMEM190, ENSG00000250222, PAFAH1B1, CFAP221, VAPA, ATF7IP, ENSG00000257896, C1QBP, NSD2, AC087239.1, H2AC10P, MTARC2, ZC3HAV1,
SLC37A2, C2CD2L, DHX29, DDIT3, ANTXR2, NCEH1, NUDT16L1, PIGT, BTK, EMC1-AS1, HEXIM1, NDUFA2, AL731566.3, TK2, CHIC2, GARS1, SMARCAD1-DT, TRMT11, FAM228B, UGDH-AS1, LDHB, TRIM26, IER5, DOCK5, GLB1,
AP000692.2, FEZ2, ATXN7L1, ST7-AS1, C19orf48P, LARP1, URGCP, ENSG00000283143, UFM1, MARCHF7, RASAL2, PSMB7, RNU5B-1, ZMYM1, RN7SL520P, RNF139-DT, THAP7, LUC7L, C10orf95, PEBP4, LPP, SATB2, DYRK1B, UNC13D, PEAK1,
NFKB1, CD37, AL513327.1, ENSG00000278144, UGP2, GSTZ1, PILRB, NASP, ENSG00000249863, ENSG00000253362, EXOSC2, TPBG, MRPL15, TAF15, ZNF7, ENSG00000277496, LURAP1L-AS1, ENSG00000233396, RNU7-27P, MCM7, CFB, ENSG00000268061, SEMA3C, LOC101928008, LINC02613,
ANKRD23, XPO7, KIF20A, SKA3, CCT2, RNF44, ZDHHC3, DCAF4, ZNF672, GPS1, ADAR, ENSG00000279799, TXNL1, ZNF248, NME6, PPP1R14B-AS1, ARHGAP1, KCNJ15, LOC124904917, SDCCAG8, KMT2D, ENSG00000237460, FCMR, ZSWIM7, SRCAP,
ECH1, RNU6-863P, DRG2, UBE2L3, GPN2, ZSCAN26, UBXN1, CEP95, TMEM258, ZNF250, MANBAL, RNF146, RNU6-377P, UBAC2, MICU2, ENSG00000282988, RPL13, COMMD5, ICAM4, SMIM2-AS1, ZNF48, ST3GAL6, DBF4, GLS, ENSG00000279986,
AL050343.3, PXN, PCDHA2, PAWR, SEC61B, RNU6-695P, RMND1, SLIRP-OT1, SMG5, NGRN, ANKRD12, COPB2, PQBP1, ERVK3-1, F8, PALLD, LINC00513, TAOK3, USP15, MT-TP, WDR27, EIF4G1, TTC3, COMMD1, SLC22A4,
DDB1, NKX2-4, TIMM17B, NAV1, DDX6, DVL2, RIPOR1, AC107214.2, IPO4, RTRAF, SNF8, ANAPC10, ENSG00000253330, C15orf61, ANAPC16, NICN1, VTRNA1-2, ENSG00000124224, DYNC1I1, AFF1, ZNF184, SEPTIN9-DT, PUS1, AC069185.1, RNA5SP195,
MAGOH, AL162258.2, ENSG00000258666, C4orf17, TRIM25, SEMA6A, MIR200CHG, ENSG00000242759, ENSG00000279641, AC009120.5, KLF7, ENSG00000255198, PKM, KDM4C, UGT2B7, TMEM234, GPX4, HEXIM2, ITFG2, RNA5SP217, EPS15-AS1, CNTN3, PKIG, GATAD1, SLC24A1,
ENSG00000260526, ZNF639, ENSG00000248795, ASPSCR1, ENSG00000262903, RAB5A, NEBL, ILKAP, ZNF189, TANK, PCBP1-AS1, ENSG00000278275, SNORD25, CIDEB, POLR3C, ZNF561, PLK3, SLC25A28, SORD2P, COPG1, PHTF2, TRDMT1, Metazoa_SRP, DHX30, NOL7,
EVC, MIR4502, CALHM2, MAB21L3, ZNF121, MTHFSD, MESP1, MDC1, ENSG00000258674, ARHGAP24, RICTOR, AC005972.3, TPK1, BRINP3, FGF7, UBOX5-AS1, RAG1, TARS1, DALRD3, AC027644.3, FBXO28, MPV17, MIR4666A, UBE2Q2, ENSG00000279140,
NUP98, MIR4669, KCTD1, PXN-AS1, MDM2, AC017083.2, SNAP23, SGCE, AIMP2, POP5, PRKDC, AC024267.6, ACTA2, RAP2C-AS1, SPIN1, DR1, ANKIB1, PPIG, MXD1, ENSG00000260729, QARS1, CDC37L1, LRBA, ZNF106, ENSG00000223725,
UGT1A6, SLC39A9, HYAL3, RPS5, IMMP2L, EIF3D, TXNDC11, ABCF1, SLC39A8, TTC13, DHX36, SWSAP1, CAP1, PGAM5, C2CD5, APEH, RPL23, PSMD6, TRIM5, LOC100288683, LRRC40, ANXA2, CIRSR, AGBL5-AS1, COPS7A,
SIDT2, ENSG00000258704, SNAPC2, H2BC15, AUP1, CKLF, SACS, DYNC1LI2, XPR1, COMMD10, CABYR, ZNF839, AC091053.1, PIDD1, DDX5, ENSG00000225302, BX323046.1, PTCH1, SNORD43, ATP5MF-PTCD1, KLRC4, STT3B, EIF2D, EGFLAM-AS1, TAFA2,
THOC1, ARPC5L, CLASRP, RNVU1-26, SH3BP5-AS1, TSLIG1, STIM2, FBXO7, RAD1, CLUHP3, PRMT2IP, ENSG00000237861, SLC5A2, ZRANB2-DT, C14orf93, FARP2, ATP2A2, USP38, FAM162A, SNHG7, MTHFD2L, MIR200C, GPR137B, CAND1, RN7SL466P,
RWDD4, TYSND1, FANCM, KBTBD4, ATP6V1D, PNPLA6, SPARC, ZBTB38, ERCC1, UBASH3B, CEP85L, KRT7, ABCC10, CD1E, MTHFS, HDAC4-AS1, PRPF38A, DCAKD, SRRM1, MCRIP2, TRD-AS1, LOC124902629, ZNF219, S100A13, IFT74,
PGBD2, DOCK9, MIR4773-2, ENSG00000275348, VPS36, SLC31A1, HCLS1, DNAJC27, AC104836.1, PTBP1, SERPINI1, RLF, RSRC1, RMDN1, WDR83OS, NT5C3A, ARV1, RNA5SP146, CAPN2, MICU1, PMPCB, ZNF688, RNU5E-6P, MTG2, TNFRSF10A-DT,
SS18L1, CCNL1, ASPM, ENSG00000204685, ENSG00000261868, ENSG00000237319, EDEM3, PTPN12, CMAHP, ACTL10, KDM2A, HDHD2, AL353708.3, STX18-AS1, TMEM238, AL049775.3, CATSPER2P1, VSNL1, TNPO1, PHF6, SLC49A4, XRN2, PRNP, RASL11B, TADA3,
RPL19, ZBED5, MATR3, PIGG, MMACHC, PCNX3, RBM23, TNS3, AGK-DT, ABCC3, NDUFB1, SFPQ, ENSG00000225920, UBE2D3, PISD, PCLAF, POLD3, AL133520.1, AC008741.1, PHKB, DPH1, SPATA6, SUPT5H, AKAP8, AC097372.1,
SIKE1, SCRIB, CPSF7, MIR4258, AC084018.1, FAM86EP, LPXN, TMEM267, RAP2B, DDX60, SBF2, RFFL, INAVA, VSIG10, FRAT1, AP1G1, AFG1L, TLK1, RUFY1, PDE4D, SLC39A13, ZNF790, RAN, PKD1, ATG7,
PCDHGC3, NCBP2, GOLGA4, ZBTB9, FN1, PGAP2, SERINC4, BCL6, ZNF638, AXDND1, CDIP1, WDR75, OTULIN, SENP5, POLE3, ZNF394, HEBP2, POMGNT1, TMEM208, PRKAR1A, RBMS3-AS3, AC083880.1, ZNF263, SMIM15, RN7SL2,
TMEM167A, ERC1, PRR7, DUSP16, ENSG00000267282, CRBN, SMARCAD1, MTF2, SNORA71D, MAX, FHOD1, ALG10B, PSMD3, ACTB, AP000942.2, DIAPH3, GNPAT, ELK3, RN7SL4P, POP7, MIR7111, ITGB8, COX6CP5, KIFAP3, ARHGEF7,
ELMO3, PLEKHG2, TMEM214, TMED4, NNMT, CDCA7L, LINC02980, PHYKPL, AC105020.1, RSBN1L, ENSG00000233170, SLC33A1, PID1, RNU6-202P, ENSG00000256351, ALG5, RIOK2, ZC3H3, AC078922.1, FAP, GSTO2, TMCC1, AP002433.1, AC125603.3, SLC35B1,
ERO1B, CSTF1, AC127024.5, RANBP2, WDR5B, TARBP1, BOLA1, BTN3A3, LOC107986277, CYP27B1, AL161421.1, RNU5E-4P, SWT1, CD99L2, RNVU1-15, PURB, ARRDC3-AS1, SNORD101, MRPL36, RSPH3, ZNF430, ALG3, MTREX, FMC1, VPS13A-AS1,
EPAS1, RDH10, AL160004.1, IL1R2, UBQLN4, MYO3B, ENSG00000266978, RNU5F-1, ATP1B3, AMPD3, UTS2B, TAF1D, RC3H1-DT, KAT5, ENSG00000159216, UQCC5, SMAD1, TBL2, ENSG00000245958, MIR3913-1, LINC01690, MFSD11, RPL34, TMEM43, PSMD14,
NAV2, CLTC, ATP5PB, EVI5, NONO, IPO5, CORIN-AS1, RACK1, POMT2, PMVK, UPF1, SH3RF2, PHF12, H2AC20, DNAJC4, ENSG00000280211, RNA5SP60, THADA, STX1A, CCDC177, NIP7, H4C9, AKT3, ANKRD27, EPCIP-AS1,
FADS3, POR, MIR608, C12orf43, PCDHA9, SPATA13, NMT1, PRANCR, LAPTM4A, EXOSC8, RNU12, TIGD3, DDX10, LOC102724357, MTR, AC021594.2, ENSG00000184220, BBS2, MRPS5, ENSG00000226158, MIR5696, GNAT1, CFTR, ENSG00000228111, TMEM79,
STX6, H2BC12, NT5C, ENSG00000180071, GNRHR2, TMEM218, DGLUCY, XRN1, AVPI1, AGK, GPRC5C, CHMP4C, WDR33, LINC01932, AC093484.4, ARL4A, COL16A1, ALG14, H2AJ, ENSG00000270223, LINC02791, MTX2, LINC01635, NHP2, ZRANB2,
TUBB4B, SLC46A3, CATSPER4, TK1, DYNLT1, WASHC4, SCYL3, SRPRA, GAPDH, SHARPIN, ASPH, RPL21, PIGO, HEXB, AL583810.2, TMUB2, ARHGEF1, LINC02018, RAB27A, ZSWIM8-AS1, GTSE1-DT, ENSG00000265257, AC110769.2, ATAT1, RPS9,
USP34, LOC105373525, WDR44, LINC01600, C1RL-AS1, B3GALT4, MRPS16, ZNF546, AARSD1P1, PTHLH, THBS3, CTDSP2, ZNF837, MPLKIP, ENSG00000245970, DNAJA2-DT, CKB, NFKBIZ, SLC11A2, ATG5, RNPC3-DT, ENSG00000248958, MED20, RB1, USP33,
FAXDC2, SNORA64, TASOR, AC015912.3, ENSG00000115239, FMC1-LUC7L2, AC004263.1, YWHAZ, THEM4, FAN1, GSKIP, GOLM2, CCDC9, ENSG00000254762, TMEM126A, TIAM2, LPIN1, PGS1, ENSG00000204860, SLC33A2, DNM2, NAA80, PARD3B, SNHG1, SIAH1,
AC079866.2, ENSG00000248785, UBE2V2, ALOX12, ENSG00000275294, KHSRP, CDC37L1-DT, PET100, ROR1, AP001412.1, CBLB, ENSG00000280129, ZNF207, EXD1, CUL9, ATL2, INTS7, LOC133332, AC133552.5, AP004609.3, SEL1L, ENSG00000258325, SRSF2, FBXW9, RPS17,
RPS27A, COX7C, DCAF8, LARS1, SEC14L2, TEAD1, TWF1, GRINA, SCAP, MKLN1-AS, AFAP1-AS1, G3BP2, AC100827.3, GLUD1, KLHDC9, DUS3L, NME1, ADAMTS9, SNRPB2, SLC7A5, COX18, ENSG00000267456, CPM, SOX2-OT, ENSG00000182912,
N4BP2L2, SUGCT, TMEM216, PRPF39-DT, ANKRA2, RBM15-AS1, TMCO1, UBOX5, AC009087.1, PPARG, MBD6, SLC26A9, MPHOSPH8, NCSTN, EEF1AKMT1, H2BC5, CAMK1G, AC109454.2, ENSG00000232970, XAB2, LOC102546299, UCK2, RC3H1, ACTN1, PITRM1,
ATPSCKMT, PDCD11, EVI2B, LOC124900193, MPC2, ENSG00000270708, TTC19, CAD, RNVU1-28, TTI2, ENSG00000120709, GALNT13, PCGF1, MYADM, MAML3, ZNF561-AS1, GDE1, SCNN1A, RNU4-25P, SH3GLB1, HLX, SENP3, H2AC12, BTAF1, RNU4-1,
NDST1, LMNA, AC108482.1, SPART, MTMR11, MTSS1, LAMB3, RAD51C, AC131971.1, ZNF410, IBA57, ZNF432, AL391863.1, ENSG00000279504, CROCCP2, ECI2, IQGAP2, HLX-AS1, ESD, AL358790.1, MRPL55, FBXO11, ITGB8-AS1, ZNF276, RPL18,
RBBP4, LPCAT3, SRRM2-AS1, SEPTIN7P13, ENSG00000272277, ENSG00000278236, FAM133B, IMMP1L, CENPE, ATP5MC3, ENSG00000279010, ZNF335, ZKSCAN2-DT, CIITA, TOMM40, NUP160, MCTS1, C15orf40, RNU6-306P, OSBPL8, BROX, SDE2, PPP4R3B-DT, AC083843.2, PRICKLE2-AS3,
ACSL5, CNOT8, LANCL2, AL807752.5, RCBTB1, ZNF808, CDK13, LINC00616, SDCBP, RIT1, JAM2, UBTF, ASB1, DNAJC9-AS1, ZNF75A, NAA35, NT5DC2, ZNF77, DNAI4, CCNDBP1, LOC101927608, HIF1A, H4C8, ENSG00000260350, ENSG00000273106,
PTRH1, TBC1D19, AL360013.2, LOC124906348, STARD13, RPL17, ENSG00000276302, PTCH2, ZDHHC16, FUBP1, MTDH, CTR9, LINC02953, ENSG00000245552, SNORD35B, HECTD1, ZFP36L1, ST3GAL3, ENSG00000276991, AGRN, GTF3C6, SNORD28, HNRNPCP9, SLC12A2, PIM3,
STAT5A, TARDBP, ENSG00000228323, HSPB6, WARS2-AS1, ENSG00000259357, TTC33, GSN, MAP2K4, SRSF11, XDH, CRIM1, SVIL, OSBPL5, C10orf95-AS1, YME1L1, AC005261.3, CEBPZOS, LOC105371773, AC135178.4, ZC2HC1C, RNH1, KPTN, AC114956.3, BRIX1,
DCAF13, WWP2, ZC3H4, FAM149B1, UGCG, AC084871.1, COPA, SNORD94, AC002128.1, RPL24, DBP, EBAG9, LRRK2, SARNP, STK25, ENSG00000267375, ENSG00000230212, AC025918.1, MVP, CACYBP, EFL1, PWP1, AIFM1, CERS6, RPL26P30,
NEK2-DT, SELENOH, BAG1, BRINP3-DT, ENSG00000223734, THRB, MCCC2, ARNT, DAPP1, KHDC4, AC093281.2, CDH9, LYRM4, RNU5A-8P, LINC02945, ENSG00000277563, LENG8-AS1, AC008277.1, ZNF286A, HEMK1, MIR4638, ZMYM2, CCDC28A-AS1, M6PR, ENSG00000277957,
ERAL1, DDX24, ZNF33B, TRIM8, UNC119, ENSG00000237298, FBXO38, EPC1-AS1, YBX3, AL590714.1, AKAP6, CCDC91, SLC39A5, SEC31A, RRAS2, SLTM, SNORD13, DGKH, PRR14L, H2AC15, ATF6-DT, SRRT, RNU2-63P, CACNB3, LOC101929372,
CHD7, MIR548AW, ENSG00000277599, CFAP53P1, AC011978.2, GALNTL6, DPP9-AS1, LNCMB1, VWCE, MIATNB, ENSG00000234494, ENSG00000283189, GHITM, SAV1, GTSE1, AP005137.2, TRAF6, ENSG00000233797, ENSG00000228918, DNAJC6, LOC105369728, RNU11, RNU6-2, ZFP1, ENSG00000279029,
AHCYL1, NRCAM, CALM2, ATR, STAT4-AS1, CPEB4, TTC14, LTV1, HSP90AB1, TMEM63A, PHF20, MIR4482, ENSG00000272933, ENSG00000275646, AC074286.1, SMAD4, FAHD1, ENSG00000279901, PFKM, FBXW2, H1-10, ZBTB35, SLC16A3, ENSG00000229999, RHOG,
ZFYVE26, AIDA, CDIPT, LONP2, DNAJB5-DT, STAM2, BLCAP, ENSG00000283208, SEC22B, CADM3, RPS2, NLRP1, TDP2, TDRD3, AC015849.2, UCN2, AP3M1, PABPN1, ZBTB12, CIRBP, ENSG00000273269, PDXDC2P-NPIPB14P, ENSG00000145979, STPG2, LURAP1L,
ENSG00000224701, MIR301A, ENSG00000234478, RAB2B, ENSG00000249786, ENSG00000275307, STRAP, ENSG00000228737, RPS24, PYGO2, VPS39, NGDN, BRCA1, EXOSC6, ENSG00000151327, KDM1A, WDR7, ASTE1, LINC01779, HDAC11-AS1, ENSG00000250938, ENSG00000237054, NR5A2, NUP214, EMD,
GSK3A, CFAP298-TCP10L, CRADD, ZNF789, IQCN, EGFL8, PDSS1, SGPP2, RPL27A, ENSG00000254286, TMEM183A, AL731577.2, LOC124902453, GRK6, YTHDC1, RBM15B, HMG20A, RBM39, C3, RNU6-313P, ENSG00000246250, YAP1, KDM3B, KCNMA1, TSR1,
CCDC181, KIAA2012, PRMT1, ARMC5, B4GALT7, KPNA4, RAB30, NELFCD, HOMER2, LACTB2-AS1, KLC4, CCDC174, AC010336.2, AP1G2, TSEN34, AC068672.3, POLR3B, SEC24B-AS1, CISD3, CNOT12, ANTKMT, ENSG00000198211, ENSG00000243024, SPG11, ALKBH3,
MIR4470, LTBP1, DST, AC010761.4, ENSG00000271918, PTGES3, TMPRSS9, TBC1D9, LAMTOR1, SNX19, RABGEF1, RASA1, ZNF768, RN7SL778P, CYP46A1, LYST, RPS4XP16, SNED1, KCTD21-AS1, AC009113.2, AIG1, RBPMS, ZDHHC24, COA6, ZNF140,
KIF2C, VEZT, PSMB8, PIGBOS1, FOSB, BBIP1, SIN3B, MIR647, NDUFV3, MAD2L1, POM121, AC009133.2, AC013724.1, ERMARD, HTD2, HSD17B2, TRIM23, SPAG1, MIS12, PSIP1, PSMD1, ASB8, HOXC-AS1, SPATA4, PDAP1,
SMPD4P1, ENSG00000267168, GALK2, UQCRC2, AC010201.1, C6orf62, AL359921.2, ITPR1, NUTF2, TMEM30A-DT, VPS37A, BACH2, ENSG00000280607, RNA5SP164, XPA, HMGA2, HDAC4, TBCB, RNF213, GATA6-AS1, SPCS3-AS1, WDR12, KLF6, FAT1, IL20

Factor: PALB2 (partner and localizer of BRCA2)
